Phenotype: early elongation arrest
Species: Caenorhabditis elegans
Database: WormBase phenotype annotations
Description: Cessation of development during the initial period of elongation. In C. elegans, this period refers to the conversion of the bean-shaped embryo into the two-fold- shaped embryo.
Identifier: WBPhenotype:0000864
Parent terms: is a embryonic arrest
Child terms with annotated genes: comma arrest emb (31); one point five fold arrest emb (14)

Genes whose perturbation gives this phenotype (7):
- C28A5.12 (ncRNA): (allele) WB:WBVar00249523
- C28A5.t2 (tRNA-Arg): (allele) WB:WBVar00249523
- ceh-43 (Homeobox domain-containing protein;Homeobox protein ceh-43): (allele) WB:WBVar00249523
- let-502 (Rho-associated protein kinase let-502): (allele) WBPaper00002726
- mel-11 (cGMP-dependent protein kinase interacting domain-containing protein): (allele) WBPaper00003517; (RNAi) WBPaper00003517
- mom-1 (Protein-serine O-palmitoleoyltransferase porcupine): (allele) WBPaper00002871
- unc-94 (Tropomodulin): (RNAi) WBPaper00041277

Further genes annotated to more specific terms (33):
sqv-8, wrm-1, mom-2, atp-2, aph-1, elt-1, rhr-1, die-1, sqv-1, arx-3, lit-1, hmr-1, mex-3, let-413, mex-5, lin-26, arx-1, gapr-1, dsh-2, sqv-2, lag-1, sqv-4, sqv-7, aps-1, let-19,
gex-2, homt-1, pha-4, nuo-1, pal-1, ubc-12, pop-1, let-4
